Organism: Homo sapiens
Source: Harmonizome dataset GWASdb SNP-Disease Associations
Set type: disease
Association: gene-disease associations by manual GWAS curation
Measurement: genetic association by data aggregation from genome-wide association and other genetic association studies

Genes (26):
PTK2, CHSY1, CFB, HLA-DRA, TDRKH, TSBP1, FAT1, NALF1, BTNL2, MOBP, SOX5, LOC100289473, PTPRD, GALNT12, SLCO5A1, MARCO, ESR2, ANAPC4, ASTN2, NOTCH4, AOX2P, DNAH10, OR56A4, PHF2P1, LHFPL3,
TSNARE1

Set: azoospermia
A condition of suboptimal concentration of SPERMATOZOA in the ejaculated SEMEN to ensure successful FERTILIZATION of an OVUM. In humans, oligospermia is defined as a sperm count below 20 million per milliliter semen. (Experimental Factor Ontology, EFO_0000279)
Link: http://jjwanglab.org/gwasdb/gwasdb2/gwasdb2/go_trait/DOID:14227
